# autosomal recessive congenital ichthyosis 5

Organism: Homo sapiens
Source: Alliance of Genome Resources disease annotations
Evidence codes: IAGP association of genotype and phenotype

An autosomal recessive congenital ichthyosis characterized by fine white or greyish-white scales, hyperkeratosis, moderate acanthosis, and moderate parakeratosis that has material basis in homozygous mutation in the CYP4F22 gene on chromosome 19p13.

Associated genes (1):
- CYP4F22 (cytochrome P450 family 4 subfamily F member 22): implicated, IAGP

Identifier: DOID:0060714
Synonyms: ARCI5; autosomal recessive congenital nonlamellar and nonerythrodermic ichthyosis; CYP4F22-RELATED CONDITION; ichthyosis congenita 3; ichthyosis congenita III; lamellar ichthyosis 3
Parent terms: is a autosomal recessive congenital ichthyosis
